GO term: cyclin binding
Species: Rattus norvegicus
Database: Gene Ontology annotations
Description: Binding to cyclins, proteins whose levels in a cell varies markedly during the cell cycle, rising steadily until mitosis, then falling abruptly to zero. As cyclins reach a threshold level, they are thought to drive cells into G2 phase and thus to mitosis.
Identifier: GO:0030332
Parent terms: is a protein binding
Aspect: molecular function
Evidence codes: IBA biological aspect of ancestor; IDA direct assay; IEA electronic annotation; IPI physical interaction; ISO sequence orthology

Genes annotated directly (10):
- Gak (cyclin G associated kinase): enables, IDA PMID:9013862
- Cdk4 (cyclin-dependent kinase 4): enables, IPI with Ccnd3 PMID:15809057; IPI with Ccnd2 PMID:15809057; IPI with Ccnd1 PMID:15809057; ISO
- Ube3d (ubiquitin protein ligase E3D): enables, IBA; ISO
- Cdk15 (cyclin-dependent kinase 15): enables, IBA
- Cdk12 (cyclin-dependent kinase 12): enables, IDA PMID:16537916; IPI with Ccnl2 PMID:16537916; IPI with Ccnl1 PMID:16537916; ISO
- Cdk6 (cyclin-dependent kinase 6): enables, IPI with Ccnd3 PMID:15809057; IPI with Ccnd2 PMID:15809057; IEA; ISO
- Cdk14 (cyclin-dependent kinase 14): enables, IBA; IEA; ISO
- Cdk2 (cyclin dependent kinase 2): enables, IPI with Ccne2, Ccne1 PMID:15809057; IEA; ISO
- Tnfaip1 (TNF alpha induced protein 1): enables, IPI with Pcna PMID:15726626
- Klhdc9 (kelch domain containing 9): enables, IBA; IEA; ISO

Genes annotated directly: enables, IEA; ISO (12):
- Cdk1 (cyclin-dependent kinase 1)
- Cdkn1b (cyclin-dependent kinase inhibitor 1B)
- Cul3 (cullin 3)
- Fbxw7 (F-box and WD repeat domain containing 7)
- Gps2 (G protein pathway suppressor 2)
- Inca1 (inhibitor of CDK, cyclin A1 interacting protein 1)
- Insm1 (INSM transcriptional repressor 1)
- Mdfic (MyoD family inhibitor domain containing)
- Ndc80 (NDC80 kinetochore complex component)
- Rbm4 (RNA binding motif protein 4)
- Usp2 (ubiquitin specific peptidase 2)
- Xrcc6 (X-ray repair cross complementing 6)

Genes annotated directly: enables, ISO (11):
- Crabp2 (cellular retinoic acid binding protein 2)
- Haus3 (HAUS augmin-like complex, subunit 3)
- Cdk5rap3 (CDK5 regulatory subunit associated protein 3)
- Cdkn1a (cyclin-dependent kinase inhibitor 1A)
- Fbxo31 (F-box protein 31)
- Cdk13 (cyclin-dependent kinase 13)
- Proca1 (protein interacting with cyclin A1)
- Ptch1 (patched 1)
- Hdac3 (histone deacetylase 3)
- Rack1 (receptor for activated C kinase 1)
- Poln (DNA polymerase nu)
